hsa-miR-3607-5p
Homo sapiens, Harmonizome dataset TargetScan Predicted Nonconserved microRNA Targets

Link: http://www.targetscan.org/cgi-bin/targetscan/vert_70/targetscan.cgi?mirg=hsa-miR-3607-5p
Set type: microRNA
Association: target gene-microRNA associations predicted using nonconserved miRNA seed sequences
Measurement: association by computational motif search

Genes (377):
VSX1, CYP2E1, PPBP, CREBZF, KRTAP17-1, TOR1AIP2, ATP5F1A, LDLRAD2, ZNF317, SOWAHD, CCDC144A, DNAJC25, OTUD1, RERGL, SLC9B1, SLK, ABCA13, PLSCR4, TMEM50A, GOLGA6B, VAPA, SEPTIN4, GLT8D2, PDLIM5, HAUS5,
MPP4, SUCNR1, TENT2, GABRR1, BCL2L15, LYN, TAB2, L3MBTL1, CALCRL, SLC35A3, KBTBD3, SMAD5, C2orf69, MBIP, IL22RA2, DIPK2A, LDLRAD1, C1GALT1, ALG10, ENPP1, OSBP, CYTL1, ERCC6, SFTPA2, BTBD7,
SULT1C4, MRFAP1L1, KLHL4, THAP5, TCF24, NAXD, UQCRHL, SLC4A10, ANKRD6, ATP9A, NCAN, ME1, NDUFAF4, UQCRH, CTCFL, IL6ST, TXK, BBS12, MKX, ITGAD, KDM4C, NUP62, PDS5A, PWP2, FBXO22,
PCOLCE2, HSF2, SIGLECL1, PPARA, GPX8, CHGB, TMEM43, ANKIB1, RCAN3, DNAJB4, DNAJC24, SHISA3, FAM185A, FAM114A2, LILRA6, CDPF1, CYTH3, COLEC12, RALGPS1, SH2D1A, GNB5, PTPRO, GOLGA6D, TMEM38A, CYRIA,
C2CD4A, CNTN4, MUC15, KLHL42, ANP32A, RPGRIP1L, SLC37A3, ADH6, THRSP, NOL11, DCAF8L1, CRISP3, PRKG1, CRTAM, GTF3C3, MS4A14, LMOD3, ZG16, LAMP2, BACH1, GUF1, DIMT1, KY, DEPP1, NAAA,
ABCA8, YIPF1, LYST, TMEM161B, ACRV1, CERS5, CUL3, PBX1, BTN2A2, TGFA, TCF7L1, KDM1B, GALR1, UGCG, GJA9, SLC26A7, SYDE2, NT5C1B, SAP30, DDB1, SETD1B, N4BP2L1, PRR27, CD40LG, AOX1,
PGM3, ZNF12, ZNF680, ITPR1, TNPO3, FXN, ADPRM, INSL5, HSD17B13, VMA21, NHS, GCM1, NCAM1, KCNH7, FMR1, SERINC5, SH3BGRL, CA10, ZNF658, BDH2, EXOC5, ZNF354C, ASCC3, AEBP2, PHF20L1,
ASAP1, DENND1A, DAAM2, AADACL3, EPOR, CCDC144NL, SLC35F5, STKLD1, FAM47E, ICAM1, RP9, MS4A4A, ARL10, NLRP7, TNFRSF10B, ADAM22, TXNDC15, SYNJ2BP-COX16, TRIM65, COX16, ZNF185, SULT2A1, CEP85L, UBE2Z, PHOX2A,
NEU3, MYH3, UPF2, HSPA13, EGF, PRH2, AZIN1, CHN2, SNU13, FKBP4, SKP1, TRIO, ERO1A, HEMK1, VCPIP1, TM4SF20, LRRK2, RGS13, PLEKHA5, SEPTIN6, TBC1D15, APOBEC3C, GSG1L, C2, CENPC,
CYP3A4, C21orf91, GOSR2, GPM6B, TMEM108, PPP2CA, CLASP2, KRTAP4-3, ALDH3B2, MAN1A2, CDH17, DLG1, COQ9, SAXO6, DPT, CNBP, DNAJB6, SLFN13, KRTAP4-2, PREB, ZNF90, PNO1, GCNA, CD83, RPL22L1,
ANO6, OR2H1, ALDH18A1, HADHB, C22orf23, MTMR2, OTULINL, OXR1, MLLT6, GNPNAT1, WDR44, DISC1, GYS2, ADNP, MAX, RGS4, DRC4, SLC19A3, TDP1, RNF38, MEOX1, FSTL1, OTUB1, NCAPH, WDR20,
ELAPOR2, RNGTT, PLXDC1, CFLAR, ZDHHC17, ZNF107, PAX3, FSD1L, SOSTDC1, ZNF169, SEM1, DCBLD2, TMPRSS12, TMEM163, THBS2, ZNF551, UCMA, ALPK3, LTN1, ZNF79, MRPS35, TUBA8, ZNF655, HK2, ZNF277,
DIS3, PRUNE2, RCVRN, FKBP7, SOCS5, ZMPSTE24, ZNF708, PATJ, CMTR2, PIGM, LDLRAD4, RBM18, ZNF92, PMS1, HRH2, GOLGA3, UGT3A1, STK33, B3GNT2, KATNA1, TLE1, PTPRJ, GRIA4, EOLA1, PHF6,
VPS13A, ZNF318, NECAP2, GSKIP, GPHRA, FMNL2, MIR646HG, RIMKLB, PSG1, SIMC1, CSTF3, HPS5, ANGPTL2, DHFR, KRTAP5-9, RNF125, GCOM1, OPA1, RNF113B, ADGRF2P, SCN11A, AP4E1, ZNF430, XYLT2, HNF4G,
CNTRL, SYPL1, RSBN1, ZBTB11, IL4R, LRP11, ZNF805, CHRFAM7A, RASSF2, MRPS21, PSG7, INTS2, STEAP4, IPPK, PIGY, AP5M1, CCDC77, FCAMR, GEM, HNMT, VDAC1, MOSPD2, BBX, MPRIP, TBC1D12,
ZIK1, MUC7
